# AH6809

Organism: Homo sapiens
Source: DGIdb

Targets (4):
- PTGER1 (prostaglandin E receptor 1): inhibitor; GuideToPharmacology
- PTGDR (prostaglandin D2 receptor): inhibitor; GuideToPharmacology
- PTGER3 (prostaglandin E receptor 3): inhibitor; GuideToPharmacology
- PTGER2 (prostaglandin E receptor 2): inhibitor; GuideToPharmacology
